# cardiac ventricle morphogenesis

Organism: Homo sapiens
Source: Harmonizome dataset GO Biological Process Annotations
Set type: biological process
Association: gene-biological process associations from curated gene annotations
Measurement: association by literature curation

The process in which the cardiac ventricle is generated and organized. A cardiac ventricle receives blood from a cardiac atrium and pumps it out of the heart. (Gene Ontology, GO_0003208)

Genes (24):
- CPE (carboxypeptidase E)
- DLL4 (delta like canonical Notch ligand 4)
- FOXF1 (forkhead box F1)
- FOXH1 (forkhead box H1)
- GATA3 (GATA binding protein 3)
- GATA4 (GATA binding protein 4)
- GRHL2 (grainyhead like transcription factor 2)
- GSK3A (glycogen synthase kinase 3 alpha)
- HEY1 (hes related family bHLH transcription factor with YRPW motif 1)
- HEY2 (hes related family bHLH transcription factor with YRPW motif 2)
- HEYL (hes related family bHLH transcription factor with YRPW motif like)
- HIF1A (hypoxia inducible factor 1 subunit alpha)
- ISL1 (ISL LIM homeobox 1)
- JAG1 (jagged canonical Notch ligand 1)
- NOTCH1 (notch receptor 1)
- NPY2R (neuropeptide Y receptor Y2)
- NPY5R (neuropeptide Y receptor Y5)
- PPP1R13L (protein phosphatase 1 regulatory subunit 13 like)
- RBPJ (recombination signal binding protein for immunoglobulin kappa J region)
- RNLS (renalase, FAD dependent amine oxidase)
- SEMA3C (semaphorin 3C)
- SFRP2 (secreted frizzled related protein 2)
- SOX4 (SRY-box transcription factor 4)
- TBX20 (T-box transcription factor 20)

Link: http://amigo.geneontology.org/amigo/term/GO:0003208
